Organism: Homo sapiens
Source: ChEA3 tissue library, hematopoietic
Content: genes co-expressed with the factor in samples of this tissue

Co-expressed genes (300):
CATSPER3, SDHDP1, RP1-95L4.2, AC111200.7, ADAM1A, CCDC22, ULK2, RP11-478B9.2, RP11-46I1.2, NAT8B, HERC2P3, PABPC1P10, RP3-428A13.1, RP11-15B17.2, FAM149B1P1, SARS2, ACSM4, OSBP, AC002398.9, MTCO2P7, PDK2, EIF4EP5, GAPDHP76, AC015977.5, TRAF6P1,
POLR3A, ENO1P1, PPP3CC, RP11-1415C14.4, TRAF6, RPL7P21, TMSB4Y, RPL7L1P1, TRMT6, RP11-320L11.2, RPL36AP39, METAP1D, WDCP, MMAA, RRN3, VDAC1P2, RSPH3, ALG8, FASTKD5, RPL23AP59, MBTPS1, EEF1A1P20, HNRNPA1P11, RLN1, ACTBP7,
MFAP3, TRIB2, APOL3, RPL21P126, PHKG2, TMEM218, MRPL10, CDC16, EIF3LP1, GNAQP1, RAB28P5, EFNA4, ZNF91, VPS33A, CNN2P9, E2F3, THAP12, RP11-73B2.6, RP5-854E16.2, NEK1, SH3GLB1, POMT1, RP11-1415C14.3, SLC5A9, FAM86EP,
GALM, RP11-309P22.1, RPL23P11, ABCF2, RP11-428J1.2, RP11-325E14.5, RPL39P36, PIK3IP1, EPS15, NAT8, TBC1D23, RLN2, RPL7AP64, RPL21P67, ATP6V1B2, AC006538.4, FAF2, HEATR1, C3orf38, ST13P3, THAP12P7, MBD4, TMTC4, ITGA9, CTC-493P15.2,
CASP10, INTS13, HPS4, TMEM14C, HNRNPA1P52, SPG21, CTC-512J12.6, RP11-745A24.2, RP1-313L4.4, RP11-420K14.2, PLOD2, ATAD5, RMC1, DNAJC2, ZKSCAN5, MCRS1, MTFR1L, RSL1D1, TRAV31, OSGEPL1, LTN1, PPM1H, RP11-446E24.4, RP11-213G2.5, AC020983.5,
ITPRIPL1, CTC-232H10.1, TXLNA, CPQ, HNRNPA1P26, ARMCX4, PPIAP13, LARP1, ECD, HNRNPA1P64, LIN7B, EXOC3, CHRND, COG1, BNIP3P16, UBAP1, ETV5, THYN1, MLLT11, GLUD1P6, RP11-64K12.1, CENPQ, TSN, NFATC3, TIMMDC1,
RALYL, PTMAP3, AC003989.3, AGPAT1, DHX40P1, RLBP1, UPF3B, EIF4BP3, ABCA10, TXNP5, SLC9A1, PCNX4, RP11-133K1.1, ZNF517, COPS4, RPS10P3, GNAQ, CYREN, GEMIN8, KIAA1549L, NIPSNAP3B, RP11-548K12.6, ATPAF2, RABGGTA, ACVR2B,
ARID3C, ERP44, DYNC2LI1, ANKRD39, RP11-69L16.3, CCDC32, COG6, PAAF1, YAE1, CTB-1048E9.7, TARBP2, LAPTM4B, CD59, SNRPGP11, WNT7A, RP11-566F5.2, LARP7, SMPD2, RPL21P136, NDUFS2, CIMAP2, OSR1, RPL21P17, RPL21P106, AC108463.2,
RP11-130N24.2, AC241377.1, RPS27P23, PPT1, UCHL3, ADGRG1, MCHR2, ICE1, LMTK2, EDARADD, ZC3H8, SLC27A3, EXOSC10, RP11-449H3.2, CISD1, BORCS7-ASMT, CSTF2, RP1-72A23.3, PAM16, RPL31P47, RP11-434D12.1, EXOSC1, ACSS2, HSPD1P1, COL4A3,
NKAIN3, IGHV3OR16-11, TDP2, KCTD11, KRT8P33, BMS1, HPF1, TMSB10P1, ALG3, FGGY, IMMP2L, TRAPPC2B, CCAR1, KIF18A, RILP, NUP93, RIPK4, PGAM1P5, DNTTIP2, PSMD6, ERC2, NSF, PRPF18, RP11-196G11.1, RBBP4P1,
RP11-632C17__A.1, CDC27, CTC-209L16.1, RFXAP, FAM171A1, SLC10A4, POTEE, GIT2, PKIG, PSMB7, OMA1, ARL5A, CDIN1, IGLON5, LYAR, SF3A3, CLASP2, HSP90AA6P, RP11-745O10.4, NXN, RPL23AP46, AC000089.3, TCAF1, ZHX1, SPINDOC,
GEMIN8P4, CNIH1, SH3BGRL2, RAB9A, ZNF322, PHAX, APOBEC3D, FBXO4, RMI2, CHCHD1, PDCD10, RPL26P19, EIF2S3B, MRPS9, CRYBG2, RPL5P12, NDUFA1, G6PC2, AP4S1, RP4-775C13.1, ZNF519P3, TBC1D13, BBOF1, USP9YP3, ARMC10

Transcription factor: ZNF112 (zinc finger protein 112)
